Organism: Homo sapiens
Source: ChEA3 tissue library, cervix
Content: genes co-expressed with the factor in samples of this tissue

Co-expressed genes (300):
ABHD17C, WIPI2, IRS2, FOXC1, ELK1, GNMT, HEY1, BMP6, NFKBIL1, LMO7, RAB40C, RARA, ARRDC2, SERPINF2, ZNF653, RP11-242D8.3, FOXF2, PHETA1, ZNF768, SYDE1, GAGE12F, GAGE12G, INTS15, AC005943.2, PTPRR,
UBQLN4, HPS3, ALX1, UBL4A, TSC22D4, ZNF395, MYO1A, EIF1P4, MACIR, NOL3, ARID3C, SAMD1, CDKN1B, PPP2R5A, MKRN1, DEPDC7, MATK, PARS2, KCTD2, NR1H2, MCRIP2P1, ZNF358, SMIM10, RNF208, FOLR1,
NTS, RPS2P5, EVPLL, PRR14, ING2, SERPINB6, RP11-565P22.6, MMP23B, CA9, KDM3A, ZIC2, C1QL1, TBC1D3C, ZG16B, CREB3L3, SNX33, MSLNL, NR1D1, CD55, ABTB1, GATA2, CCDC110, GAGE2E, IZUMO4, PRKAR1B,
CAMSAP3, RPL4, DNAAF3, SLC45A3, ALDOC, CPNE9, GARIN5A, FCHO1, PIM1, LINC01556, UNC119, FAAHP1, OSBP2, ALDOA, PRSS41, PPP1R3C, SETD1A, CCDC102A, WBP1LP2, BANF1P2, SMAP1, GIT1, ECE2, PLP2, AC112497.1,
EEF2, GRK5, ITGA5, DMTN, RP11-156P1.2, ZNF672, BORCS8-MEF2B, UBQLN4P1, TCF3, AC005154.8, CCDC154, LLNLR-304A6.2, LY6K, KIAA0319, FRS3, TMEM221, HLA-U, EPOP, RIN1, EGLN3, TMCC2, CACNG6, WASF1, PPP1R3G, ARAF,
MUC13, RP13-128O4.3, NXPE2, DLX4, TADA1, AC016717.1, RNF44, FNDC11, APEX2, CLDN9, PIERCE2, PLIN3, MESP1, ABCC2, CDC34, VCF1, C8orf58, RTL8A, ZBTB12, SSTR5, SPINDOC, AC004057.1, C1orf226, LSM12P1, TMEM164,
PAPSS2, NSMF, BTBD2, TNK1, MATCAP2, SMPD2, WFIKKN1, GRB7, IRGC, RAVER1, RTF1, EIF3B, CCN5, B4GALT3, MAP1S, CDPF1, SEZ6L2, SRMS, ZNF77, GAPDH, C13orf42, CPTP, AL109927.1, TRIM29, TEAD4,
ELF4, SLC29A3, EFL1, SPACDR, CFB, FTH1P15, GRB10, RP11-415I12.2, C10orf90, DUSP12, MXI1, FBXL16, SCAMP2, MGAT4B, HCG4B, EFNA3, TRIP10, HSPD1P16, C6orf136, ODAM, AXIN1, COL4A6, KRTAP5-1, UROC1, TSPAN8,
MEN1, KCND1, FCF1P2, SF3A2, CH507-42P11.2, PIERCE1, EPS8L3, GCLC, AGAP3, MTND3P22, RNF5, VEGFB, PPME1, SLC5A10, ZNF579, HSD17B1P1, ANKRD34A, DPY19L2P5, FGF17, APOC3, TMEM158, AC006449.1, AC006449.2, SAMD10, EIF2AK1,
PARP3, ARL8A, RHOT1P1, BCKDK, NHLRC4, TESC, GDI1, RASSF9, IMP3, CCDC187, AC005077.14, RP11-5A19.5, AC016577.1, FBXL14, NDRG1, VN1R81P, HYAL3, TMEM47, RHPN2, PANX2, RPP25, PDGFB, FA2H, ZNRF2P1, FXYD4,
ZNF777, ZDHHC9, FAM222A, RPS24, EPDR1, MT4, SLC41A1, MSLN, UXT, OTX1, RDH14, RNF214, OR7E7P, RP11-603B24.2, PRSS21, PNCK, DUSP9, TNFRSF1A, AGPAT2, ZFPL1, LHX2, ZNF385A, RASSF7, RP11-537E18.1, AKAP8,
STX4, HSD3B7, RP11-277P12.6, PDCD6IP, AC004967.7, KLF4, CCDC86, PKM, SIX2, USP21, STBD1, ZNF865, PHF21A, FAHD2P1, RPS2, ZYX, RP11-26J3.4, PRSS36, BTN1A1, TRPM2, DOK4, INO80B, ENO2, RPL23AP42, COMMD3-BMI1

Transcription factor: KLF11 (KLF transcription factor 11)
